# SLIT2:ROBO1 increases RHOA activity

Organism: Rattus norvegicus
Source: Reactome, Enrichment Map gene sets
Note: members projected from human orthologs

Genes (2):
- Rhoa (ras homolog family member A)
- Myo9b (myosin IXb)

Identifier: 10186877
